# heme transmembrane transport

Organism: Candida albicans SC5314
Source: Gene Ontology annotations
Aspect: biological process
Evidence codes: IDA direct assay

The process in which heme, any compound of iron complexed in a porphyrin (tetrapyrrole) ring, is transported from one side of a membrane to the other by means of some agent such as a transporter or pore.

Genes annotated directly (1):
- CSA2 (Csa2p): acts upstream of or within, IDA PMID:27617569

Identifier: GO:0035351
Synonyms: heme membrane transport
Parent terms: is a heme transport; is a iron ion transmembrane transport
